Organism: Homo sapiens
Source: Harmonizome dataset GO Biological Process Annotations 2023
Set type: biological process
Association: gene-biological process associations from curated gene annotations
Measurement: association by literature curation

Genes (156):
RPL7, NOL6, FCF1, UTP6, EXOSC5, EBNA1BP2, RPS15A, RPS19BP1, GRWD1, BMS1, POP4, FSAF1, RPL27, LYAR, TNIP1, MTREX, TMA16, KRR1, PIN4, DDX10, MRPL36, RPL14, CUL4A, RPS25, WDR36,
DCAF13, RSL24D1, AFG2B, UTP4, UTP18, BYSL, RPS9, LTO1, NOLC1, WDR12, WDR46, IGF2BP3, DDX47, NOP58, NOP53, SURF6, RPS7, RPS3A, MRPL22, DNTTIP2, NPM1, EXOSC7, AIRIM, CINP, GTF3A,
RPL26L1, RPL35A, RPS23, RBIS, RRP7BP, RPS14, EIF2S1, METTL17, WDR74, DDX27, RCL1, XRN2, NOP14, DDX31, PES1, DHX29, LTV1, UTP3, RPS4X, RPS24, RPS8, RPS15, SDAD1, PAK1IP1, PELP1,
NOC4L, NIP7, FBL, NOB1, NOP56, PWP2, MALSU1, ZNF622, DDX54, RPL11, DDX49, WDR55, ZNF658, MPHOSPH10, SNU13, RPL26, PIH1D2, NOC2L, GTPBP4, SPPL2B, EXOSC9, VCX, RPS28, RPS6, DIMT1,
MRM2, DHX37, TBL3, NGDN, RPL5, UTP15, DIS3, NVL, AATF, RRP36, EXOSC4, ESF1, EXOSC10, RPS16, MRTO4, MRPS12, PNO1, CUL4B, XPO1, RPS13, RIOK2, TSC1, EMG1, NOL8, WDR43,
NOM1, DKC1, PIH1D1, WDR75, RIOK1, WDR3, URB2, UTP11, NAT10, SBDS, BOP1, UTP20, RRP12, RPS17, NOP16, GLUL, HEATR3, RPS19, AFG2A, RRS1, EXOSC2, RRP9, RPS5, HEATR1, RRP7A,
RPF2, WDR18, RPS11, RPS27, EXOSC3, NOL7

Gene list: ribosome biogenesis
A cellular process that results in the biosynthesis of constituent macromolecules, assembly, and arrangement of constituent parts of ribosome subunits; includes transport to the sites of protein synthesis. (Gene Ontology, GO_0042254)
Link: http://amigo.geneontology.org/amigo/term/GO_0042254
